# Robinow syndrome

Organism: Drosophila melanogaster
Source: Alliance of Genome Resources disease annotations
Evidence codes: IEA electronic annotation

A syndrome characterized by mild to moderate short stature due to growth delays after birth, distinctive craniofacial abnormalities, skeletal malformations and genital abnormalities.

Associated genes (2):
- Wnt5 (Wnt oncogene analog 5): implicated via orthology, IEA based on Wnt5a (Mmu)
- Dnaaf4 (Dynein axonemal assembly factor 4): implicated via orthology, IEA based on Dnaaf4 (Mmu)

Further genes annotated to more specific terms (4):
dsh, esn, pk, Ror

Identifier: DOID:0060254
Synonyms: acral dysostosis with facial and genital abnormalities; autosomal dominant Robinow syndrome; fetal face syndrome; mesomelic dwarfism-small genitalia syndrome; Robinow dwarfism; Robinow-Silverman-Smith syndrome
Parent terms: is a autosomal genetic disease; is a syndrome; is a Urogenital Abnormalities; is a Congenital Limb Deformities; is a Dwarfism; is a Craniofacial Abnormalities
Child terms with annotated genes: autosomal recessive Robinow syndrome (3); autosomal dominant Robinow syndrome 2 (1); autosomal dominant Robinow syndrome 1 (1); autosomal dominant Robinow syndrome 3 (1)
